Organism: Canis lupus familiaris
Source: miRDB v6.0
Method: targets predicted by MirTarget, scored from 50 to 100; a score above 80 is most likely real

Predicted targets, score 80 to 90 (87):
ACTR2, ADGRL1, AMOTL1, ARHGAP12, ARHGAP19, ARIH1, ASH1L, ATF6, ATG14, ATP7A, ATXN1L, AWAT1, CAPN6, CAPS2, CAPZA2, CASQ2, CCND2, CDC27, CDCA4, CNOT6L, COL12A1, CPEB2, CPSF7, CREBRF, CUL2,
CYP4A37, CYP4A38, DESI1, ELL, FBXO21, FBXW7, G2E3, GABARAPL1, GPATCH8, GRM7, IKBKB, IL31RA, KIF21A, LOC491890, LRP6, LRRN3, MAP2K1, MDN1, MED26, MYBL1, NEK10, PAFAH1B1, PDZD8, PIK3R1, PIKFYVE,
PKDCC, PLEKHA5, PPM1E, PPP1R2, RAB9A, RBBP6, RBM6, RNF144B, SEL1L3, SETD3, SKI, SLC13A3, SLC19A2, SLC20A2, SLC25A37, SLC36A1, SLC6A11, SLIT2, SMAD7, SON, SREK1, ST8SIA3, STEAP3, STXBP5, SYT4,
TLK1, TMEM245, TRIM59, TRMT9B, UBFD1, WEE1, WIPI2, WNT7A, XKR8, YWHAH, ZBTB39, ZNF367

Predicted targets, score 90 to 100 (38):
- AHCYL2 (adenosylhomocysteinase like 2)
- AKT3 (AKT serine/threonine kinase 3)
- APLN (apelin)
- ARL2 (ADP ribosylation factor like GTPase 2)
- ARL3 (ADP ribosylation factor like GTPase 3)
- BTRC (beta-transducin repeat containing E3 ubiquitin protein ligase)
- C10H2orf42 (chromosome 10 C2orf42 homolog)
- CYP26B1 (cytochrome P450 family 26 subfamily B member 1)
- DCLK1 (doublecortin like kinase 1)
- DCP1A (decapping mRNA 1A)
- DDX3X (DEAD-box helicase 3 X-linked)
- FAM89B (family with sequence similarity 89 member B)
- GLYATL3 (glycine-N-acyltransferase like 3)
- HSPA4L (heat shock protein family A (Hsp70) member 4 like)
- IPO7 (importin 7)
- KIF5C (kinesin family member 5C)
- LAMP2 (lysosomal associated membrane protein 2)
- MGAT4A (alpha-1,3-mannosyl-glycoprotein 4-beta-N-acetylglucosaminyltransferase A)
- MYLK (myosin light chain kinase)
- NAPG (NSF attachment protein gamma)
- NFRKB (nuclear factor related to kappaB binding protein)
- PISD (phosphatidylserine decarboxylase)
- PLA2G15 (phospholipase A2 group XV)
- PTPN4 (protein tyrosine phosphatase non-receptor type 4)
- RASGEF1B (RasGEF domain family member 1B)
- RNF10 (ring finger protein 10)
- SALL1 (spalt like transcription factor 1)
- SBNO1 (strawberry notch homolog 1)
- SLC12A2 (solute carrier family 12 member 2)
- ST6GALNAC5 (ST6 N-acetylgalactosaminide alpha-2,6-sialyltransferase 5)
- STK33 (serine/threonine kinase 33)
- STOX2 (storkhead box 2)
- TRUB1 (TruB pseudouridine synthase family member 1)
- UBE4B (ubiquitination factor E4B)
- USP25 (ubiquitin specific peptidase 25)
- VEGFA (vascular endothelial growth factor A)
- XPO7 (exportin 7)
- ZNF622 (zinc finger protein 622)

Transcript models since retired from RefSeq, score 80 or more (232):
XM_003432101, XM_003433204, XM_005615335, XM_005615498, XM_005615653, XM_005615681, XM_005616902, XM_005617396, XM_005617587, XM_005618264, XM_005618278, XM_005618865, XM_005619549, XM_005620606, XM_005621177, XM_005621412, XM_005622125, XM_005622592, XM_005622595, XM_005623202, XM_005623558, XM_005623882, XM_005623884, XM_005624145, XM_005624269,
XM_005624270, XM_005624392, XM_005624393, XM_005624394, XM_005624395, XM_005625638, XM_005626192, XM_005627658, XM_005628258, XM_005628259, XM_005628260, XM_005628261, XM_005628262, XM_005628263, XM_005628451, XM_005629339, XM_005629792, XM_005629913, XM_005629914, XM_005630002, XM_005630004, XM_005630572, XM_005631149, XM_005631824, XM_005631906,
XM_005631912, XM_005631914, XM_005631915, XM_005632519, XM_005632736, XM_005633346, XM_005633348, XM_005633635, XM_005634272, XM_005634273, XM_005634274, XM_005634342, XM_005634343, XM_005634344, XM_005634939, XM_005636015, XM_005636016, XM_005636478, XM_005637087, XM_005637186, XM_005637867, XM_005638026, XM_005638069, XM_005638070, XM_005638071,
XM_005638157, XM_005638175, XM_005638688, XM_005638873, XM_005639115, XM_005639863, XM_005640148, XM_005640594, XM_005640990, XM_005641187, XM_005641188, XM_005641189, XM_005641357, XM_005641698, XM_014106573, XM_014106760, XM_014107258, XM_014107259, XM_014107260, XM_014107261, XM_014107715, XM_014107716, XM_014107717, XM_014107718, XM_014107719,
XM_014107737, XM_014107920, XM_014107922, XM_014107923, XM_014108408, XM_014108409, XM_014108410, XM_014108411, XM_014108412, XM_014108413, XM_014108426, XM_014108431, XM_014108662, XM_014108786, XM_014108790, XM_014108794, XM_014109999, XM_014110631, XM_014110910, XM_014111205, XM_014111316, XM_014111406, XM_014111644, XM_014111645, XM_014111761,
XM_014111762, XM_014111763, XM_014111764, XM_014111852, XM_014111854, XM_014112320, XM_014112322, XM_014112323, XM_014112324, XM_014112325, XM_014112326, XM_014112327, XM_014112328, XM_014112600, XM_014112601, XM_014112602, XM_014112603, XM_014112604, XM_014112605, XM_014112606, XM_014112608, XM_014112654, XM_014112763, XM_014112764, XM_014112765,
XM_014112788, XM_014113312, XM_014113708, XM_014114537, XM_014114539, XM_014114540, XM_014114541, XM_014115029, XM_014115135, XM_014115182, XM_014115248, XM_014115336, XM_014115338, XM_014115598, XM_014115813, XM_014115995, XM_014116162, XM_014116179, XM_014116240, XM_014116241, XM_014116492, XM_014116517, XM_014116518, XM_014117234, XM_014117235,
XM_014117236, XM_014117237, XM_014117238, XM_014117240, XM_014117591, XM_014117728, XM_014117767, XM_014117768, XM_014118001, XM_014118253, XM_014119427, XM_014119542, XM_014119612, XM_014119640, XM_014120062, XM_014120063, XM_014120561, XM_014120778, XM_014121377, XM_014121426, XM_014121499, XM_014121500, XM_014121681, XM_014121983, XM_014122111,
XM_014122293, XM_014122616, XM_014122617, XM_531700, XM_535985, XM_536048, XM_537487, XM_538813, XM_539446, XM_541002, XM_541005, XM_541303, XM_542722, XM_543825, XM_544207, XM_545359, XM_546292, XM_546398, XM_546411, XM_547496, XM_547974, XM_844699, XM_845248, XM_846280, XM_846955,
XM_847417, XM_848173, XM_848200, XM_848443, XM_850778, XM_857278, XM_859534

microRNA: cfa-miR-497
